Rhesus indels
Homo sapiens, Enrichr library Enrichr Users Contributed Lists 2020

Set type: gene lists contributed by users
Resource: https://maayanlab.cloud/Enrichr

Genes (1412):
A4GALT, AACS, AAK1, AAMDC, ABCA1, ABCA13, ABCA6, ABCA8, ABCB8, ABCC5, ABCC6, ABCG2, ABL1, ABO, ACADS, ACOX3, ACOXL, ACP1, ACR, ACSBG1, ACSBG2, ACSF3, ACTR8, ACYP1, ADAM15,
ADAM28, ADAM30, ADAMTS13, ADAMTS18, ADAMTS20, ADAMTSL1, ADAMTSL4, ADGRA3, ADGRF4, ADGRF5, ADGRG2, ADGRG3, ADGRL3, ADGRV1, ADH1A, ADH1B, ADH1C, ADH4, ADPRHL1, AFG3L2, AGRN, AHCTF1, AHNAK, AHNAK2, AIMP1,
AIPL1, AKR1D1, ALDH1L2, ALG12, ALG2, ALK, ALKBH3, ALOX15B, AMACR, AMOT, ANK3, ANKRD24, ANKRD33, ANKRD39, ANKRD53, ANKS1A, ANKS6, ANLN, ANO1, ANO5, ANO9, ANXA7, AP2B1, AP3D1, AP4E1,
AP4S1, APAF1, APBB1, APLP2, APOBEC3B, APOBEC3D, APOBEC3F, APOBEC3G, APOBEC3H, ARHGAP1, ARHGAP25, ARHGAP27, ARHGAP28, ARHGAP33, ARHGAP5, ARHGAP6, ARID2, ARID4B, ARK2C, ARMC9, ARNT, ASAH1, ASB4, ASPRV1, ASPSCR1,
ATAD2B, ATAD3A, ATAD3B, ATAD3C, ATAT1, ATCAY, ATG16L1, ATG5, ATG9B, ATL1, ATM, ATP10B, ATP10D, ATP13A5, ATP2A2, ATP2B1, ATP2B2, ATP4B, ATP6V0A4, ATP6V1C2, ATP8B4, ATP9B, ATRNL1, ATXN7L1, AZI2,
AZIN2, BAHCC1, BAIAP2L1, BAIAP3, BANP, BAZ2B, BBOF1, BBS12, BCAT1, BCKDHB, BCL2L13, BCLAF1, BCO1, BDP1, BEAN1, BEST1, BEST3, BHLHE22, BICC1, BLK, BLOC1S3, BMP1, BMP7, BMS1, BOD1,
BOD1L1, BOD1L2, BPHL, BPIFB4, BRCA1, BRCA2, BRPF3, BRSK2, BRWD3, BSN, BTBD8, BTN1A1, BTRC, C2CD3, CACNA1A, CACNA1C, CACNA1E, CACNA1H, CACNA1S, CACUL1, CADPS2, CALCOCO1, CAMK1G, CAMKK2, CAMSAP1,
CAMSAP3, CAP1, CAPN3, CAPN9, CAPNS1, CARD19, CASK, CASP8AP2, CATSPER1, CATSPER2, CATSPERB, CATSPERG, CC2D2A, CCDC170, CCDC171, CCDC33, CCDC34, CCDC50, CCDC57, CCDC7, CCDC73, CCNE1, CCNH, CCP110, CCSER1,
CD101, CD180, CD200, CD33, CD5, CD63, CDC123, CDC14A, CDC20B, CDC42, CDC42BPA, CDH22, CDH24, CDH26, CDHR3, CDHR5, CDK18, CDKL4, CDKN2AIP, CDKN3, CDSN, CEACAM16, CECR2, CEMIP, CEP104,
CEP112, CEP135, CEP152, CEP162, CEP83, CERKL, CES5A, CFAP46, CFAP57, CFAP61, CFAP73, CHD2, CHD6, CHEK1, CHIA, CHMP4C, CHN1, CHTOP, CIMAP2, CLCN3, CLEC1A, CLEC2D, CLEC7A, CLINT1, CLSPN,
CLSTN2, CLYBL, CMYA5, CNGB1, CNKSR3, CNOT10, CNTLN, CNTN4, CNTN5, COG1, COL11A2, COL14A1, COL20A1, COL23A1, COL24A1, COL25A1, COL2A1, COL3A1, COL4A1, COL4A6, COLGALT1, COMMD10, CP, CPEB4, CPNE4,
CPNE7, CPPED1, CPVL, CPZ, CRB2, CRY1, CRYGN, CSF3R, CSMD2, CTBP2, CTNNA1, CTNNAL1, CTRC, CYB5R4, CYP11A1, CYP2A13, CYP2A6, CYP2A7, CYP2C18, CYP2C19, CYP2C9, CYP2S1, CYP3A43, CYP3A5, CYP4B1,
D2HGDH, DAAM1, DAB2, DBNDD2, DCAF12L1, DCAF12L2, DCDC2, DCST2, DCT, DDHD1, DDX49, DDX59, DENND1C, DENND4A, DENND5B, DHRS4, DHRS4L1, DHRS4L2, DHRS7C, DHX33, DIAPH1, DICER1, DIP2B, DIP2C, DMBT1,
DMD, DMGDH, DMXL1, DNAH2, DNAH5, DNAH6, DNAJC2, DNAJC22, DNM1L, DOCK11, DOCK4, DPY19L2, DPY19L2P1, DPY19L2P2, DPYD, DRC10, DRC2, DRG2, DSC3, DSCAM, DSG1, DST, DTNBP1, DTWD1, DTX2,
DUSP16, DYNAP, DYNLRB1, DYRK4, DYSF, DZANK1, ECI2, EDNRA, EDRF1, EFCAB3, EFEMP2, EFR3A, ELOVL5, EME2, EML3, EML4, ENGASE, ENTPD7, EP400, EPB41L4A, EPB41L4B, EPB41L5, EPC2, EPHA3, EPN2,
EPS8L1, EPSTI1, ERAP1, ESPN, ESYT2, ETNK1, FADD, FADS3, FAM13A, FAM151A, FAM181A, FAM184A, FAM184B, FAM186A, FAM204A, FAM227A, FAM228A, FAM81B, FANCI, FANCM, FAR2, FARP1, FBLN1, FBXL17, FBXL18,
FBXO7, FBXW12, FCAMR, FCRL3, FCRL5, FCRLB, FER1L5, FERMT2, FEZ2, FGF5, FGFBP3, FGFR4, FGGY, FHL5, FIP1L1, FKBP14, FLYWCH1, FMN1, FN1, FNBP1L, FNDC5, FOXD2, FOXN3, FRAS1, FREM1,
FRS2, FSD1, FTCD, FUBP1, FXR1, GABBR1, GABRA6, GABRR3, GAL3ST2, GALNT15, GANC, GC, GCC2, GDI2, GGPS1, GGT5, GGT7, GIGYF2, GJA3, GJB3, GLDC, GLI2, GLIPR1L2, GLP1R, GLRA3,
GLTPD2, GNB1, GNB5, GOLGA4, GON4L, GORAB, GP1BA, GP2, GP5, GP6, GPATCH2, GPHB5, GPI, GPLD1, GPR137C, GPR142, GPR15, GPR152, GPR18, GPR34, GRAMD1C, GRIN2C, GRIP1, GRK4, GRM7,
GRTP1, GSG1, GSTA1, GSTA2, GSTA3, GSTA5, GSTM1, GSTM5, GTF2E1, GTF3A, GTPBP2, GTPBP4, GUCY2C, HACE1, HAVCR1, HBS1L, HDAC9, HDX, HEATR1, HELB, HELLS, HELZ, HEMGN, HERC2, HFE,
HGF, HIPK2, HLA-DMA, HLA-DOA, HMGB3, HNF1B, HNRNPA1, HNRNPA1L2, HNRNPA1L3, HNRNPH1, HORMAD1, HPN, HPS4, HSD17B13, HSD17B3, HSF5, HSP90AB1, HSP90AB3P, HSP90B1, HSP90B2P, HSPA4, IARS2, ICA1, ICOS, IDH3A,
IFFO1, IFI44L, IFT122, IFT27, IGHM, IGKV3-11, IGKV3-15, IGKV3-20, IGKV3-7, IGKV3D-11, IGKV3D-15, IGKV3D-20, IGKV3D-7, IGKV3OR2-268, IGSF10, IKZF3, IL17RE, IL2RA, IL31RA, IL36B, ILDR2, IMMT, IMPG1, INO80D, INO80E,
INPP5D, INSC, INTU, IPMK, IPO11, IPO7, IQCB1, IQCC, IQCK, IQGAP2, ISM2, ITGA6, ITGAD, ITGAE, ITGB1BP1, ITGB8, ITIH4, ITIH5, KALRN, KANSL1L, KAT6B, KATNB1, KCNAB1, KCNG4, KCNIP4,
KCNK7, KCNMA1, KCNMB3, KCNQ2, KCTD13, KDELR1, KIAA0586, KIAA0930, KIAA1143, KIAA1210, KIAA1549, KIAA1614, KIAA2012, KIF16B, KIF18B, KIF21B, KIN, KIRREL2, KLHDC3, KLHL38, KLHL4, KLHL40, KLHL7, KLRC1, KLRC4,
KMT2E, KRT83, KRTAP4-11, KTN1, KY, LAIR1, LAIR2, LAMA3, LAMA4, LARP6, LATS1, LCE1B, LCE1C, LCE1E, LCE3A, LCE3B, LCE3C, LCE3D, LCE3E, LCN10, LCN12, LDHAL6A, LDHAL6B, LEPR, LGALS8,
LHX1, LILRA1, LILRA2, LILRA3, LILRA4, LILRA6, LILRB1, LILRB2, LILRB5, LIMCH1, LIMS2, LIN28A, LIN9, LINS1, LIPK, LITAF, LMF1, LMO7, LOXHD1, LPGAT1, LRCH2, LRG1, LRIF1, LRP2, LRRC23,
LRRC27, LRRC31, LRRC36, LRRC49, LRRC9, LRRIQ1, LST1, LTN1, LZTS2, MAEA, MAGED1, MAGI1, MAGIX, MAML2, MAN2A1, MANEA, MAP3K15, MAP4, MAP7, MAPK15, MAPKAPK3, MAPKAPK5, MARK1, MAST2, MATK,
MBTD1, MCAM, MCF2, MCOLN3, MCPH1, MDM4, MED15, MEGF6, MEI4, MEMO1, METAP2, METTL25, MFSD2B, MGAM, MGAT4B, MGRN1, MIA3, MICA, MICB, MICU2, MICU3, MKX, MLF1, MLLT10, MLLT3,
MMAA, MOCOS, MOG, MON1B, MPST, MRAP, MRGPRG, MRGPRX2, MRGPRX3, MRGPRX4, MRI1, MRO, MRPL2, MRPL37, MS4A12, MSRB2, MTAP, MTF2, MTMR11, MTMR3, MTRF1L, MUC5AC, MUC5B, MUC6, MUS81,
MXRA7, MYB, MYBL1, MYH15, MYH7B, MYNN, MYO18A, MYO18B, MYO1B, MYO7A, MYO9A, MYOF, MYOM1, MYPN, MYPOP, N4BP2L2, NAA15, NAA25, NAALAD2, NAIP, NALCN, NAPA, NAV3, NCAM1, NCAN,
NCAPD2, NCKAP1, NCOA2, NCOR1, NDRG2, NDUFAF6, NDUFS3, NEIL3, NEK1, NEK11, NEXN, NFAT5, NFXL1, NHS, NIN, NIPAL3, NKAIN2, NKD2, NKPD1, NKX2-6, NLGN4X, NLGN4Y, NLRP2, NLRP7, NME9,
NMRAL1, NMT2, NOL8, NOTCH1, NOTO, NPEPL1, NPL, NPLOC4, NPM1, NPY5R, NR1H3, NR3C1, NSD1, NSF, NSUN4, NT5C1A, NT5C2, NTN3, NTN5, NTNG2, NUF2, NUP107, NUP210L, NUP214, NUP58,
NUTM1, NWD1, OAS1, OBP2A, OBP2B, OBSCN, OCA2, ODF2, OFCC1, OGFR, OLFM4, OLIG1, OPHN1, OPRM1, OR10G2, OR10H1, OR10H2, OR10H5, OR13C3, OR13D1, OR14A2, OR1A1, OR1A2, OR1J1, OR2AJ1,
OR2B11, OR2J1, OR2J2, OR2J3, OR2K2, OR3A1, OR4D10, OR4P4, OR4Q3, OR51I2, OR52E2, OR5AU1, OR5B21, OR5C1, OR5K1, OR5K2, OR5M3, OR5T3, OR6K3, OR7E24, OR8H1, OR8H2, OR8H3, OSBPL6, OSCP1,
OTOF, OXR1, P2RY6, PACRGL, PACS1, PACSIN2, PAN2, PANK1, PAPPA2, PARD6B, PARP14, PASD1, PBRM1, PCCA, PCLO, PCM1, PDE11A, PDE1C, PDE4A, PDE4C, PDE4D, PDE6B, PDE7B, PDE8A, PDIA6,
PDLIM1, PDLIM2, PDPR, PDS5A, PDZRN3, PEX5L, PEX7, PHACTR1, PHACTR4, PHC1, PHEX, PHF2, PHF21B, PHTF2, PHYKPL, PIK3R4, PIP4K2B, PIP5K1C, PITX3, PKHD1L1, PLA2R1, PLCB1, PLCE1, PLCH1, PLD1,
PLD4, PLEKHA4, PLEKHA5, PLEKHD1, PLEKHG6, PLEKHH2, PLEKHM1, PLEKHO2, PLIN4, PLIN5, PLXNA4, PMF1, PMF1-BGLAP, PML, PNPT1, POLRMT, POM121L2, POU2AF1, POU5F1, POU5F1B, PPARGC1B, PPFIA2, PPL, PPM1D, PPM1K,
PPP1R12B, PPP1R3D, PPP1R8, PPP2R3A, PPP2R5B, PPT2, PRDM15, PRDM6, PRDM7, PRDM9, PRDX3, PREX2, PRKACB, PRKAR1A, PRKCH, PRKCQ, PRKD2, PRKG1, PRLR, PRMT5, PRMT9, PRP4K, PRPF31, PRR11, PRRC2B,
PRRC2C, PSAP, PSD3, PSMB7, PSMD1, PSTPIP1, PTCHD3, PTCRA, PTGER3, PTHLH, PTK6, PTPN20, PTPRC, PTPRD, PTPRF, PTPRH, PUM1, PUM2, PYROXD2, QKI, R3HCC1L, RAB18, RAB35, RABGAP1, RABGGTB,
RAD23B, RAD54B, RAD9B, RALGAPA2, RALGDS, RANBP17, RANBP3L, RASAL3, RASGEF1C, RASSF6, RBBP5, RBBP8NL, RBFOX1, RBM25, RBM26, RBM42, RCC1, RDX, REG3G, RFFL, RFX7, RGL2, RGL3, RGS12, RGS22,
RHAG, RHBDD2, RHCG, RHOF, RIC8B, RIPK2, RMI1, RNASE2, RNASE3, RNASE4, RNF123, RNF130, RNF157, RNF19A, RNF212, RNF39, RNLS, RNPC3, ROBO1, ROBO3, ROBO4, ROCK2, ROS1, RPGRIP1L, RPL37,
RPL7A, RPN2, RPRD2, RPTN, RRBP1, RRH, RRP12, RSRP1, RXFP1, RXFP2, S100A7, S100A7A, S100A7P3, SACM1L, SACS, SAMD13, SAMHD1, SARDH, SBK2, SBK3, SBNO1, SCAP, SCAPER, SCEL, SCLY,
SCN2B, SCN8A, SCUBE1, SCYL3, SDCCAG8, SDHA, SDK2, SEC14L1, SEC16B, SELP, SELPLG, SEMA3D, SENP6, SERINC4, SERPINA9, SERPINE3, SETD2, SEZ6, SFPQ, SGCZ, SGK1, SGSM3, SH3GLB2, SH3RF1, SI,
SIDT2, SIGIRR, SIGLEC6, SIM1, SIMC1, SIRPB1, SIRPG, SKP2, SLAMF9, SLC12A1, SLC13A5, SLC16A3, SLC17A1, SLC22A12, SLC24A4, SLC25A14, SLC25A18, SLC25A23, SLC25A3, SLC25A46, SLC26A11, SLC26A8, SLC2A7, SLC2A9, SLC30A5,
SLC30A6, SLC35B1, SLC35E4, SLC35F5, SLC38A8, SLC38A9, SLC39A8, SLC44A3, SLC44A5, SLC4A10, SLC4A7, SLC5A1, SLC5A8, SLC6A13, SLC9A3, SLCO1A2, SLCO1B1, SLCO1B3, SLCO1B7, SLCO4A1, SLCO6A1, SLFN12, SLFN12L, SLIT3, SLK,
SMAD2, SMG5, SNAPC1, SNRNP200, SNX14, SNX19, SON, SOX21, SPAG1, SPAG9, SPAM1, SPATA31E1, SPATA31F3, SPECC1, SPEF2, SPEN, SPG11, SPHK2, SPHKAP, SPIC, SPO11, SPTBN4, SPTBN5, SPTLC3, SREBF1,
SRP14, SRRM2, SRRM4, SSTR2, SSX1, SSX2, SSX2B, SSX3, SSX4, SSX4B, SSX5, SSX6P, SSX7, SSX8P, SSX9P, ST3GAL4, STAG1, STAM2, STARD3NL, STIL, STK24, STK26, STK33, STMND1, STRIP2,
STRN, STT3A, STX3, STX7, STXBP5L, STYXL1, SUCO, SUFU, SULT1C3, SULT1C4, SULT6B1, SUSD5, SV2C, SVEP1, SVIL, SYCE1L, SYCP1, SYCP2, SYNE1, SYNJ1, SYT14, SYT6, SYT8, SYTL2, TAAR6,
TACC2, TAF1, TAF1B, TAF1D, TAF1L, TAOK3, TAPBP, TAPBPL, TARS2, TAS2R3, TASP1, TBC1D32, TBC1D9B, TBCD, TBX18, TBX22, TCF7, TCFL5, TCTN3, TDP2, TDRD6, TEK, TEP1, TET3, TFCP2,
TGFB1, TGFB2, TGM5, THNSL2, THRAP3, THSD7A, TIAM2, TICRR, TJP1, TK2, TLE2, TLN2, TM9SF4, TMC3, TMEM134, TMEM43, TMEM44, TMEM63C, TMEM70, TMEM71, TMPO, TMPRSS5, TMTC3, TNFAIP3, TNFRSF18,
TNIK, TNIP3, TNK2, TNN, TNRC6B, TOP1MT, TOR2A, TOR3A, TOX3, TP53BP1, TP73, TPD52, TPD52L3, TPP1, TPX2, TRA, TRAC, TRADD, TRAF6, TRAPPC12, TRAPPC8, TRB, TRBC1, TRBC2, TRBV11-1,
TRBV11-2, TRBV11-3, TRBV13, TRDMT1, TRDN, TREML1, TRHDE, TRIM10, TRIM36, TRIM52, TRIM58, TRMT2B, TROAP, TRPC6, TRPM6, TRPM8, TRPS1, TSPAN2, TSPAN8, TTC12, TTC14, TTC17, TTF2, TTLL4, TTLL8,
TTN, TUBA1C, UBA6, UBASH3A, UBE3B, UBQLN4, UBR1, UBR2, UBR4, UEVLD, UGGT2, UGT1A1, UMODL1, UNC5C, UNC79, USHBP1, USO1, USP13, USP15, USP29, USP3, USP4, USP9X, UTS2B, VAV1,
VCP, VEGFA, VEPH1, VEZT, VILL, VIPR2, VMAC, VPS13A, VPS13C, VPS18, VPS41, VWA8, WDFY3, WDR18, WDR19, WDR3, WDR86, WDR88, WDR97, WFDC3, WIPI1, WIPI2, WWC2, XIRP2, XPA,
XPO4, XRN1, XRRA1, YBX1, YEATS2, YLPM1, YWHAE, YY1AP1, ZBTB21, ZBTB37, ZC3H13, ZC3HAV1, ZDHHC20, ZDHHC9, ZEB1, ZEB2, ZFHX4, ZFPM2, ZFYVE26, ZMYND8, ZNF106, ZNF107, ZNF148, ZNF160, ZNF208,
ZNF217, ZNF23, ZNF266, ZNF3, ZNF318, ZNF324, ZNF324B, ZNF347, ZNF366, ZNF407, ZNF467, ZNF471, ZNF474, ZNF483, ZNF557, ZNF558, ZNF561, ZNF562, ZNF582, ZNF606, ZNF638, ZNF646, ZNF648, ZNF665, ZNF688,
ZNF729, ZNF777, ZNF780A, ZNF878, ZNF880, ZNF91, ZNF99, ZNRF3, ZRANB3, ZSCAN20, ZSCAN26, ZYG11A
